Organism: Homo sapiens
Source: Harmonizome dataset HPO Gene-Disease Associations
Set type: phenotype
Association: gene-phenotype associations by mapping disease genes to disease phenotypes
Measurement: association by data aggregation

Genes (1027):
WDPCP, PAPSS2, BUB1, TBXAS1, COL11A1, ANK1, RETREG1, KRT5, SLC6A8, POR, BBS1, MEF2C, ACSL4, ACTG2, TBX15, CYP19A1, MAGEL2, CD96, TREM2, NR2F1, CCT5, DLL3, B2M, NRTN, SELENON,
DMPK, EDA2R, VRK1, GPX4, DSP, CA2, SLC52A2, BBS4, TAFAZZIN, PROKR2, COL10A1, LTBP2, OBSL1, KRT14, MKKS, CHST14, CEP152, ATP2A2, BSCL2, FGF16, IHH, NTNG1, YARS1, CHRNG, FKRP,
CCDC8, RPS7, NBAS, TSC1, NSMF, PIGV, LFNG, VPS13B, MAP2K1, AMACR, HOXD10, EFTUD2, NEK1, SEM1, FBXO38, MTAP, HSD17B4, GDF6, PDE6D, DAG1, GLE1, SGCD, P3H1, HRAS, LMX1B,
B3GAT3, ORC4, RAB7A, WRN, FHL1, FIG4, GJB1, ALG3, HS6ST1, CRPPA, VPS33B, SHROOM4, IGF1, FGFR3, PRPS1, TCTN1, NPR2, L1CAM, PTDSS1, SEMA3A, ZC4H2, B3GLCT, TMEM237, DPYS, KDM5C,
FA2H, AIP, SC5D, DCTN1, CYP2R1, COG1, MESP2, HYAL1, CDIN1, IL7R, MAPK1, CCN6, PLA2G6, INPP5E, COMT, TFAP2B, IRX5, PSMB8, AP4B1, KDM6A, NKX2-5, BBS12, TSC2, SMAD4, NOTCH2,
NGLY1, TBX2, SLC5A7, HSPB1, PLOD1, MNX1, GPC3, COL1A1, IFT172, KCNA1, WDR81, HIRA, TGFB2, KIF1B, GNAQ, CTNS, GARS1, MMP2, KRT1, AARS1, FANCL, GJB4, FEZF1, DIS3L2, COL4A1,
NLRP1, PEX19, SIM1, PEX14, H19, MIPOL1, TBC1D7, NDN, SMC3, HOXA11, BMP1, GDNF, GLUL, RPL11, GORAB, TMCO1, NSD1, HESX1, ZFPM2, ZSWIM6, PMP22, NIPA1, COL6A1, TRIM32, BPNT2,
GATA1, PDK3, SMARCB1, RUNX2, BBS10, CEP57, SBF2, CRKL, RXYLT1, HSF4, POMGNT1, ALX3, SOST, SUMF1, FGF10, GBA1, ADGRG1, TWIST1, RBM10, NT5C2, BBS7, ITGB4, PTPN11, ADA, WNK1,
RPL26, WNT3, MECP2, LRSAM1, COL5A2, MGP, FGF8, RPS10, ARSL, KRT17, SCN9A, TBC1D24, FGD1, GLRB, FANCE, SMARCA2, TMEM165, LARGE1, ARID1B, CFAP418, GTF2IRD1, EZH2, ABCA12, KRT16, DYNC1H1,
SLC34A3, DUSP6, STK11, TPM2, ERCC1, RIPK4, ANTXR1, MOGS, THRA, B3GALNT2, CHUK, PEX16, GUSB, ASXL1, MBTPS2, PIK3R1, WNT10B, TBL2, GAN, TSEN54, HSPB8, GCK, OFD1, CHMP1A, SLX4,
DPM1, SLC52A3, IDS, PAX1, IFITM5, RAD21, KCNJ11, COL17A1, G6PC3, FTO, COL7A1, EP300, KRAS, LPIN2, DLX3, BMP2, IDH2, PLEC, VIPAS39, BMPR1B, BAG3, STX16, SLC29A3, EXOSC3, MKS1,
IFT140, INS, BMP15, HUWE1, PTEN, KCNE5, CCNQ, HLA-DRB1, FRAS1, GNAS, GLI2, UBR1, MATN3, KCNAB2, EGR2, RBPJ, IKBKG, PRDM5, KCNQ1OT1, FXN, EMD, DOLK, PLP1, PCYT1A, LZTFL1,
SUFU, CAV1, BMPR1A, PALB2, BMPER, BANF1, CEP290, LIG4, MYOT, CEP41, ANO10, VLDLR, ZMPSTE24, AP4S1, UPF3B, PEX7, SDHC, EXT2, SERPINH1, OCRL, FLRT3, DPAGT1, CRLF1, DYRK1A, AMER1,
KISS1R, PEX10, HMGA2, CAPN3, GNPAT, EVC, PEX5, BLM, ZNF592, SULF1, HOXD13, SPG11, RIT1, BIN1, KCNJ8, BRWD3, TBCE, CCN2, PUF60, RBBP8, ZFYVE26, FANCA, MAN2B1, ATL3, RHBDF2,
MYH7, KRT10, PRKAR1A, UBE3B, SDHD, BCR, MED12, CITED2, GATA4, DNM2, HES7, TBX3, DDX11, TNXB, MEGF8, GCH1, TGFB3, PCNA, SLC26A2, CREBBP, INF2, SFTPB, PCCA, MYH14, SPTLC1,
FBN2, SFTPA2, FGF9, SH3TC2, SMS, IRF6, UBE2A, EIF2AK3, RARS2, ARNT2, MMP14, NEFL, LRBA, BBIP1, SRCAP, COL11A2, TTPA, TRIP11, SLC12A6, RPL35A, GNPTAB, RAPSN, APTX, DDHD1, TMEM231,
SMARCAD1, IDUA, PHYH, DYNC2H1, FLVCR1, EHHADH, GRIP1, NLRP3, IL17RD, RAI1, CCBE1, TRAPPC2, TCTN2, RPGRIP1, SOX18, SGCB, RAB3GAP2, LYST, TYROBP, RET, REEP2, PEX12, WFS1, FUZ, RPS24,
PEX1, PHF8, NOTCH3, CHSY1, FBXW4, ASNS, FUCA1, ATRIP, SPRY4, ERCC4, C19orf12, DOK7, NF1, MMP1, TCAP, AKT3, UFD1, UROS, GLI3, DCAF8, LBR, CTNND2, AKT2, NKX3-2, KRT9,
BAZ1B, LAMP2, SFTPC, GGCX, SIL1, COL6A2, ANO5, ERCC8, PIGT, LITAF, MYBPC1, CPLANE1, KIF7, CDKN1C, LEMD3, FLII, DOCK6, PITX1, UMPS, COL1A2, PAX2, FBXL4, LMNA, MYH8, RPS6KA3,
FGD4, HYLS1, MBD5, HBB, FANCM, TTN, SNX10, GDF1, GTF2I, METTL23, INPPL1, DLX5, PCNT, TRAPPC11, CRYAB, CNTN1, GDF5, GJB3, PDGFRB, SGCG, ALOX12B, CYP7B1, SBF1, ALPL, GLA,
KCTD1, POC1A, RAB18, ZNF423, AP3B1, NEK8, PLOD3, SEC23A, COL5A1, CDC6, TTC21B, SPG7, ALDH18A1, COL9A2, SDHB, FLNB, TGFBR1, EDNRB, PTHLH, COASY, CILK1, GRM1, CCR6, GSC, CANT1,
MSX2, CHD7, MTM1, PHGDH, FANCF, PHF6, ITCH, HSD17B10, RYR1, CLCN7, TGFB1, CUL7, SNRPN, MPST, FAM20C, DHCR7, TNNI2, PAFAH1B1, SH3PXD2B, CRTAP, PEX11B, ROR2, HSPG2, IFT122, DHODH,
KMT2A, DDX59, SMAD3, RPS19, RB1, GJB2, BCOR, GJA5, BBS2, B4GALT7, PLEKHM1, SLC9A6, FAM111A, KIF22, TMEM138, NGF, CPAP, KIT, TGFBR2, FBXO7, ADCY5, DYNC2I1, TACR3, SLC35A3, FBLN1,
NELFA, A2ML1, CDAN1, SH2B1, SHH, BHLHA9, UQCC2, CHST3, MEGF10, ERCC6, EDA, FMR1, PIK3CA, PSMC3IP, NSUN2, PRX, XYLT1, WASHC5, RPS29, ABCD3, NOTCH1, SEMA5A, UBA1, CRBN, PDGFRA,
FLNA, TNFRSF1A, KAT6B, AGA, SMC1A, NOD2, IGHMBP2, SHANK3, ORC1, SATB2, HDAC8, ACTG1, EIF4A3, AMMECR1, PLEKHG5, PEPD, WNT5A, EFNB1, TCIRG1, PIEZO2, IDH1, RECQL4, TNFRSF11B, SLC2A10, SEMA3E,
LIFR, PSAP, FGF20, SHOC2, KIAA0319L, FREM2, NECTIN4, LAMB3, KLLN, MCOLN1, NAA10, NSD2, RTN2, ARID1A, PDE4D, FKTN, ERF, IFT43, NSDHL, SCARF2, CLCF1, POLG, SLCO5A1, HPGD, IRF5,
FOXG1, PIGL, SOS1, TCTN3, PCCB, LMBR1, CTSK, SF3B4, SOX10, GP1BB, FGF23, AGPS, MYH3, POMT1, ACTA1, COQ8A, LETM1, PTCH2, GBA2, GJA1, ERCC5, SPART, DCHS1, PEX6, TP63,
SETBP1, PTCH1, ATR, DYNC2I2, PHEX, ZNF469, TBX22, SHOX, REEP1, SALL1, EHMT1, ECEL1, RNF216, ARHGAP31, FKBP10, ACP5, SBDS, AGGF1, CC2D2A, RAD51C, AR, HPRT1, CLCN5, PEX3, CEP126,
NDRG1, ADAMTS10, HK1, IL2RG, DES, STAC3, SETX, CEP164, PAX3, HOXA13, EFEMP2, GLRA1, TRPS1, ABCC8, ADAMTSL2, LAMC2, B4GALNT1, WDR35, KANSL1, KCNJ2, GLB1, B3GNT1, HERC2, ADNP, ENG,
COL12A1, GJB6, YWHAE, BUB1B, SLCO2A1, HBA1, PTF1A, PIK3R2, PEX2, RPS26, COLEC11, MIR17HG, EBP, DNAJB2, MATR3, ADK, FANCD2, PYCR1, CHRNA7, RAB3GAP1, GABRD, PORCN, FANCG, SLURP1, NIPBL,
ACVR1, WDR11, NFIX, FBLN5, ZIC3, FSHR, RAF1, MAFB, CACNA1C, RAB33B, GPHN, STIM1, HGD, CPT2, COG6, TCF12, ADAMTS2, MGAT2, B9D2, LIMK1, ARL6, ACAN, SERPINF1, FGF17, EOGT,
GPC4, CSPP1, RPGRIP1L, PEX26, DST, RFC2, SLC35D1, FKBP14, FANCI, COL6A3, HBA2, RAG1, ANKH, BRAF, NECTIN1, SRD5A3, SMARCE1, TMEM216, FLNC, SLC33A1, CUL4B, CCND2, DYM, PRICKLE2, EYA1,
CTC1, NTRK1, DSE, COL2A1, SOX9, SLC16A2, SGCA, ACOX1, BRIP1, DCLRE1C, BICD2, MMP9, SDCCAG8, ORC6, COMP, BRCA2, TNNT3, TRPV4, SLC39A13, COL3A1, PLOD2, MMP13, MRPS16, PSAT1, SNIP1,
ANOS1, POMK, ECE1, ITGA8, HDAC6, GNB4, FGF14, AP4M1, PRG4, ACTB, WNT7A, PTH1R, INSR, KIFBP, SIX6, FGFR1, PNPLA6, MTRFR, ANTXR2, ATP6V0A2, CAV3, CTDP1, CHRNA1, VPS13A, DMD,
DACT1, HIC1, ARVCF, GNAS-AS1, USP9X, NOG, EVC2, VCP, GNE, ERLIN2, RIN2, RAB23, PQBP1, STAMBP, KMT2D, ZBTB16, GHR, FGFR2, BUB3, TUBB3, ERCC2, PEX13, TPM3, CHL1, ALS2,
NRAS, TMEM67, DHCR24, KPTN, RNU4ATAC, LTBP4, HDAC4, IFT27, SMOC1, SACS, RPS17, FTSJ1, IGF1R, GJC2, MAP2K2, GATA6, VANGL1, EDN3, ARSB, TREX1, ANKRD11, FBN1, TBX5, LRP5, RBM28,
KARS1, ALMS1, MPV17, ZFYVE27, RBM8A, SMARCA4, FOS, KIF5A, GALNS, TNPO3, CHN1, ARL13B, RASA1, AGPAT2, DDR2, SMARCAL1, HHAT, MPZ, FNBP4, ESCO2, SLC25A19, ZDHHC15, NDE1, GPC6, TMEM70,
C12orf57, LRP4, VAMP1, STUB1, IL11RA, AP4E1, CCDC22, ABCC9, SPECC1L, COL27A1, TARS2, SAMHD1, SLC17A5, EPHX1, GATA5, CYP26B1, RAG2, FANCC, ATL1, POMT2, IFT80, B9D1, MASP1, ATP7A, ACVRL1,
CDKL5, NPHP1, ZBTB20, MFN2, AKT1, BTRC, JAG1, AHI1, KIF1A, VDR, CLIP2, LAMA3, AAAS, SKI, CNTN4, PRDM16, AIFM1, GATA2, HNRNPDL, ZDHHC9, RMRP, B3GALT6, TAF2, COX7B, TBX1,
NHS, RPL15, BMP4, BBS9, TDP1, EMG1, DNAJB6, ARX, SNX3, PROK2, TNFSF11, TFAP2A, WDR19, PANK2, COL9A1, CTSC, CDT1, EXT1, TCF4, SOX11, ELN, RPL5, C2CD3, SPTLC2, SALL4,
CASR, POMGNT2, FERMT1, BBS5, MTMR2, SLC6A5, TBX4, FANCB, MYCN, TTC8, GNPTG, CHRM3, ABHD12, GDAP1, DDC, SMCHD1, NIN, CDH3, TRIM2, CYP27B1, CBS, COL9A3, HINT1, NR5A1, CHRND,
ATRX, FAT4

Gene list: abnormality of limb bone
Link: http://compbio.charite.de/hpoweb/showterm?id=HP:0040068
